Organism: Homo sapiens
Source: Enrichr library Jensen COMPARTMENTS
Set type: proteins located in a subcellular compartment
Resource: http://compartments.jensenlab.org/

Genes (30):
- BPI (bactericidal permeability increasing protein)
- BPIFA1 (BPI fold containing family A member 1)
- CDC14A (cell division cycle 14A)
- CETP (cholesteryl ester transfer protein)
- DNM1 (dynamin 1)
- ESYT2 (extended synaptotagmin 2)
- HMBS (hydroxymethylbilane synthase)
- IMMT (inner membrane mitochondrial protein)
- LIPA (lipase A, lysosomal acid type)
- NEDD4L (NEDD4 like E3 ubiquitin protein ligase)
- NLRP3 (NLR family pyrin domain containing 3)
- OMA1 (OMA1 zinc metallopeptidase)
- PDSS1 (decaprenyl diphosphate synthase subunit 1)
- PDZD8 (PDZ domain containing 8)
- PEX11A (peroxisomal biogenesis factor 11 alpha)
- PEX11B (peroxisomal biogenesis factor 11 beta)
- PHEX (phosphate regulating endopeptidase X-linked)
- PINK1 (PTEN induced kinase 1)
- PLTP (phospholipid transfer protein)
- RHOT1 (ras homolog family member T1)
- SLURP1 (secreted LY6/PLAUR domain containing 1)
- TEX2 (testis expressed 2)
- TIMP1 (TIMP metallopeptidase inhibitor 1)
- TOMM22 (translocase of outer mitochondrial membrane 22)
- TOMM40 (translocase of outer mitochondrial membrane 40)
- TOMM7 (translocase of outer mitochondrial membrane 7)
- TOMM70 (translocase of outer mitochondrial membrane 70)
- VDAC1 (voltage dependent anion channel 1)
- VPS13A (vacuolar protein sorting 13 homolog A)
- VPS39 (VPS39 subunit of HOPS complex)

Gene set: ERMES complex
